Organism: Candida albicans SC5314
Source: Candida Genome Database phenotype annotations

Genes whose perturbation gives this phenotype (1):
- SMF11: null, homozygous diploid, classical genetics PMID:39529282

Phenotype: chemical compound accumulation: increased (manganese cation)
Parent terms: is a chemical compound accumulation: increased
